ASCL2 (Homo sapiens): relations recorded in curated interaction databases

ASCL2 interacts with APEX1 (BioGRID) [PMID 20856196]; CALM1 (HPRD) [PMID 10757985]; CALM2 (HPRD) [PMID 10757985]; CALM3 (HPRD) [PMID 10757985]; EP300 (BioGRID) [PMID 20856196]; HCFC1 (BioGRID) [PMID 12670868]; KMT2C (BioGRID) [PMID 12482968]; NCOA6 (BioGRID) [PMID 12482968]; RBBP5 (BioGRID) [PMID 12482968]; RECQL4 (BioGRID) [PMID 29229926]; TUBA1A (BioGRID) [PMID 12482968].